Organism: Mus musculus
Source: Mouse Genome Informatics, Mammalian Phenotype annotations of single-gene genotypes

Genes whose perturbation gives this phenotype (2):
- Foxi3 (forkhead box I3): Foxi3<tm1.2Akg>/Foxi3<tm1.2Akg> PMID:24650709
- Nano (nanomouse): Nano/Nano<+>

Further genes annotated to more specific terms (42):
- Kmt2a (lysine (K)-specific methyltransferase 2A)
- Hcfc1 (host cell factor C1)
- Nipbl (NIPBL cohesin loading factor)
- Eef1a2 (eukaryotic translation elongation factor 1 alpha 2)
- Psip1 (PC4 and SFRS1 interacting protein 1)
- Col2a1 (collagen, type II, alpha 1)
- Ankrd11 (ankyrin repeat domain 11)
- Ift27 (intraflagellar transport 27)
- frg
- B3glct (beta-3-glucosyltransferase)
- Zic3 (zinc finger protein of the cerebellum 3)
- Vax1 (ventral anterior homeobox 1)
- Fbxo11 (F-box protein 11)
- Ddr2 (discoidin domain receptor family, member 2)
- Hoxb2 (homeobox B2)
- Frem1 (Fras1 related extracellular matrix protein 1)
- Spred1 (sprouty protein with EVH-1 domain 1, related sequence)
- Cdk13 (cyclin dependent kinase 13)
- Fgfr1 (fibroblast growth factor receptor 1)
- Hoxb1 (homeobox B1)
- Ror2 (receptor tyrosine kinase-like orphan receptor 2)
- E330023G01Rik (RIKEN cDNA E330023G01 gene)
- Csgalnact1 (chondroitin sulfate N-acetylgalactosaminyltransferase 1)
- Br (brachyrrhine)
- Ltbp3 (latent transforming growth factor beta binding protein 3)
- Gas1 (growth arrest specific 1)
- Nog (noggin)
- Pgap1 (post-GPI attachment to proteins 1)
- crf6
- Bcl11b (B cell leukemia/lymphoma 11B)
- Fgf9 (fibroblast growth factor 9)
- Alx1 (ALX homeobox 1)
- Gata3 (GATA binding protein 3)
- Arl6 (ADP-ribosylation factor-like 6)
- Frem2 (Fras1 related extracellular matrix protein 2)
- Wdr19 (WD repeat domain 19)
- Fgfr3 (fibroblast growth factor receptor 3)
- Tgif1 (TGFB-induced factor homeobox 1)
- Gusb (glucuronidase, beta)
- Fgfr2 (fibroblast growth factor receptor 2)
- Rdns
- Fgfrl1 (fibroblast growth factor receptor-like 1)

Phenotype: small face
presence of an abnormally small face
Identifier: MP:0030064
Synonyms: decreased face size; microface; microfaces; reduced face size; short and narrow face; small faces
Parent terms: is a abnormal face size
Child terms with annotated genes: face hypoplasia (21); short face (21); narrow face (4)
